# microrna

Organism: Homo sapiens
Source: Harmonizome dataset GeneRIF Biological Term Annotations
Set type: biological term
Association: gene-biological term associations from literature-supported statements describing functions of genes
Measurement: association by literature curation

Genes (313):
MIR146A, DLEU2, MIR196A2, RNU6-6P, MIR345, EPHA2, MIR16-1, CCL5, UHRF2, RIGI, WFS1, MIR519C, PHB1, NEWENTRY, SMAD4, ANKRD13A, MIR148A, HMGA2, VHL, BMP4, MIR134, MIR326, MIR181B1, RXFP1, VCAM1,
MIR199B, CXCL12, VDR, CBX7, HOXB7, MBD2, MIR1254-1, MIR486-1, FUS, MIR125B2, PRDM1, MIR24-2, MIR203A, MIR335, APOBEC3G, MCM5, IRAK1, AGO2, TNFRSF10B, SETD5, IKBKB, MIR17HG, MIR376C, ALK, MIR181A1,
IFNL3, MIR18B, CASP2, MIR17, CYB561, MIR1247, LRRC4, MIR421, TIAM1, PDCD4, MIR448, MIR548D1, TXNIP, GZMB, MIR374A, NGFR, MIR210, ATM, NOTCH1, MIR196A1, PRNP, MIR140, CCHCR1, MIR30C1, CDH1,
TNFAIP3, MIR499A, SFRP1, MAPK1, DICER1, SMARCB1, MIR381, MIR378A, MET, VTRNA2-1, TAF1, HOXA9, MIR605, MIR22, MIR512-1, ILF3, KRAS, MIR183, TLR4, VIPR1, TLR7, H19, MIR144, AIP, CHGA,
MIR122, MIR132, MIR222, DLK1, CDK2, MEIS1, TARDBP, ELAVL1, SOX4, CEBPB, MIR95, COL1A1, MIR142, MIR20B, MIR329-1, MIR181B2, SSB, MIR18A, YY1, FGFRL1, AXL, TRAF4, MIRLET7C, PVT1, FOXP3,
PRDM5, TNFRSF12A, MIR7-1, MYD88, DND1, MIR494, MIR497, ESR1, CSF2, MIR371A, MIR124-1, F2R, MIR1-1, MIR196B, IGF1R, MMP14, MIR574, MIR24-1, HDAC3, PFKP, TAL1, EVL, POLR2A, GALNT7, FXN,
AR, PRF1, MIR30A, MIR519A1, MIR199A2, MIR548D2, CEBPA, MIR206, CDKN1B, MIR125A, MIRLET7A1, MIR296, MIR15A, MIR155, TNRC6A, ETS1, MIR490, PCBP1, MIR221, MIR129-2, MIR181C, EGFR, CCND1, MIR517A, SPP1,
EGR1, ERN1, CDC42, SQSTM1, MIR135A1, TTYH1, ITGB1, SOX9, COL9A1, MIR20A, NPNT, TP63, THRB, SOX5, MIR483, MIR29C, DNMT3B, CD47, MIR496, IL6, TP53, MIR195, MIR885, LIN28A, RABEP1,
AGO3, SOX6, WNT1, NOS3, AGO1, DNMT3A, SMG1, URGCP, DCLK1, SNAI1, MIR138-1, MIR217, ROCK1, BRAF, TGFB1, HPRT1, ROCK2, CDKN1A, ANG, ALDH2, MIR137, SIRT1, NPAS2, RNU6-1, MIR31,
TIMP3, TUT1, GATA2, MIR141, NPM1, KLF3, MECP2, CDK6, MMP1, MIR200C, MIR214, KAT6A, VCP, MIR205, ATP6V0A1, MYB, MCAM, NFKB1, DIO3, HOXC8, MIR27B, PCMT1, CTNNB1, MIR96, MIR27A,
TUT4, MCL1, MIR34A, SP1, MAP2K2, MIR23A, HNRNPD, TRIM71, RASSF1, GFI1, LIN28B, MIR139, AKT1, CXCR4, MIR199A1, MYC, SOX2, STAT3, KIF2A, MIRLET7G, DGCR8, LRRK2, MIR126, MIR155HG, SBDS,
EPCAM, MAP3K2, MIR372, MIR200A, MIR23B, KAT2B, MIR224, KHSRP, HIF1A, DROSHA, HLA-G, MIRLET7I, ZC3H12A, MIR125B1, MIRLET7B, MIR21, EP300, KIT, NSUN2, MIR487B, MIR204, TARBP2, MIR29A, DDX5, RASA1,
PURA, SNAP25, SON, TCL1A, CCNG1, E2F2, MIR1207, ALCAM, P2RX7, CAND1, ATP6V0C, XPO5, MIR92A1
